GO term: RNA 3'-end processing
Species: Gallus gallus
Database: Gene Ontology annotations
Description: Any process involved in forming the mature 3' end of an RNA molecule.
Identifier: GO:0031123
Synonyms: RNA 3' end processing
Parent terms: is a RNA processing
Child terms with annotated genes: mitochondrial RNA 3'-end processing (7); mRNA 3'-end processing (31); rRNA 3'-end processing (11); sno(s)RNA 3'-end processing (8); snRNA 3'-end processing (17); tRNA 3'-end processing (5); regulatory ncRNA 3'-end processing (2); co-transcriptional RNA 3'-end processing, cleavage and polyadenylation pathway (7)
Aspect: biological process
Evidence codes: IBA biological aspect of ancestor; IEA electronic annotation; ISS sequence or structural similarity

Genes annotated directly (3):
- PAPD5 (poly(A) RNA polymerase D5, non-canonical): involved in, IBA
- LIN28B (lin-28 homolog B): involved in, ISS
- PAPD7 (poly(A) RNA polymerase D7, non-canonical): involved in, IBA

Genes annotated directly: involved in, IEA (5):
LIN28A, PAPOLB, PAPOLG, ZCCHC11, ZCCHC6

Further genes annotated to more specific terms (66):
- A0A8V1AMD1
- ANGEL2 (angel homolog 2)
- CDC73 (cell division cycle 73)
- CLP1 (cleavage and polyadenylation factor I subunit 1)
- CPSF2 (cleavage and polyadenylation specific factor 2)
- CPSF3 (cleavage and polyadenylation specific factor 3)
- CPSF4 (cleavage and polyadenylation specific factor 4)
- CPSF6 (cleavage and polyadenylation specific factor 6)
- CPSF7 (cleavage and polyadenylation specific factor 7)
- CSTF1 (cleavage stimulation factor subunit 1)
- CSTF2 (cleavage stimulation factor subunit 2)
- CSTF3 (cleavage stimulation factor subunit 3)
- DKC1 (dyskerin pseudouridine synthase 1)
- ELAC2 (elaC ribonuclease Z 2)
- ERI1 (exoribonuclease 1)
- ERI2 (ERI1 exoribonuclease family member 2)
- ERI3 (ERI1 exoribonuclease family member 3)
- EXOSC1 (exosome component 1)
- EXOSC10 (exosome component 10)
- EXOSC2 (exosome component 2)
- EXOSC3 (exosome component 3)
- EXOSC5 (exosome component 5)
- EXOSC6 (exosome component 6)
- EXOSC8 (exosome component 8)
- FIP1L1 (factor interacting with PAPOLA and CPSF1)
- FIP1L1L (factor interacting with PAPOLA and CPSF1 like)
- INTS1 (integrator complex subunit 1)
- INTS11 (integrator complex subunit 11)
- INTS2 (integrator complex subunit 2)
- INTS4 (integrator complex subunit 4)
- INTS5 (integrator complex subunit 5)
- INTS6 (integrator complex subunit 6)
- INTS7 (integrator complex subunit 7)
- INTS8 (integrator complex subunit 8)
- INTS9 (integrator complex subunit 9)
- LARP7 (La ribonucleoprotein domain family member 7)
- LEO1 (LEO1 homolog, Paf1/RNA polymerase II complex component)
- LOC422901
- LSM10 (LSM10, U7 small nuclear RNA associated)
- LSM11 (LSM11, U7 small nuclear RNA associated)
- MTPAP (mitochondrial poly(A) polymerase)
- NUDT21 (nudix hydrolase 21)
- PAF1 (PAF1 homolog, Paf1/RNA polymerase II complex component)
- PAPD4 (poly(A) RNA polymerase D4, non-canonical)
- PARN (poly(A)-specific ribonuclease)
- PCF11 (PCF11 cleavage and polyadenylation factor subunit)
- PNLDC1 (PARN like, ribonuclease domain containing 1)
- PNPT1 (polyribonucleotide nucleotidyltransferase 1)
- PTCD1 (pentatricopeptide repeat domain 1)
- REXO1 (RNA exonuclease 1 homolog)
- REXO5 (RNA exonuclease 5)
- RPRD1A (regulation of nuclear pre-mRNA domain containing 1A)
- RPRD1B (regulation of nuclear pre-mRNA domain containing 1B)
- RPRD2 (regulation of nuclear pre-mRNA domain containing 2)
- RPS21 (ribosomal protein S21)
- SLBP (stem-loop histone mRNA binding protein)
- SSB (Sjogren syndrome antigen B)
- SSU72 (SSU72 homolog, RNA polymerase II CTD phosphatase)
- SUPV3L1 (Suv3 like RNA helicase)
- TOE1 (target of EGR1, exonuclease)
- TRMT10C (tRNA methyltransferase 10C, mitochondrial RNase P subunit)
- TRNT1 (tRNA nucleotidyl transferase 1)
- USB1 (U6 snRNA biogenesis 1)
- VWA9 (von Willebrand factor A domain containing 9)
- WDR33 (WD repeat domain 33)
- ZCCHC8 (zinc finger CCHC-type containing 8)
